episodic ataxia
Homo sapiens, Rat Genome Database disease ontology annotations

A hereditary ataxia characterized by sporadic bouts of ataxia with or without continuous muscle movement.

Identifier: DOID:963
Synonyms: hereditary episodic ataxia
Parent terms: is a hereditary ataxia
Child terms with annotated genes: episodic ataxia type 1 (1); episodic ataxia type 2 (2); episodic ataxia type 5 (1); episodic ataxia type 6 (1); episodic ataxia type 9 (1)
Evidence codes: IAGP association of genotype and phenotype

Genes annotated directly (18):
- SEMA4D (semaphorin 4D): IAGP from ClinVar PMID:25741868
- SCN2A (sodium voltage-gated channel alpha subunit 2): IAGP from ClinVar PMID:18414213
- SLC2A1 (solute carrier family 2 member 1): IAGP from ClinVar PMID:26193382
- GCH1 (GTP cyclohydrolase 1): IAGP from ClinVar PMID:12391354
- SCN8A (sodium voltage-gated channel alpha subunit 8): IAGP from ClinVar PMID:25741868
- ADCY5 (adenylate cyclase 5): IAGP from ClinVar PMID:28492532
- CACNA1A (calcium voltage-gated channel subunit alpha1 A): IAGP from ClinVar PMID:10371528; IAGP from ClinVar PMID:17576681; IAGP from ClinVar PMID:18597946; 5 more
- ATP1A3 (ATPase Na+/K+ transporting subunit alpha 3): IAGP from ClinVar PMID:24468074
- KCNA1 (potassium voltage-gated channel subfamily A member 1): IAGP from ClinVar PMID:20301785; IAGP from ClinVar PMID:28492532
- SLC13A3 (solute carrier family 13 member 3): IAGP from ClinVar PMID:17576681
- SLC6A1 (solute carrier family 6 member 1): IAGP from ClinVar PMID:25741868
- CACNB4 (calcium voltage-gated channel auxiliary subunit beta 4): IAGP PMID:10762541
- ITPR1 (inositol 1,4,5-trisphosphate receptor type 1): IAGP from ClinVar PMID:28492532
- RNU6ATAC (RNA, U6atac small nuclear): IAGP from ClinVar PMID:25741868
- NLRP3 (NLR family pyrin domain containing 3): IAGP from ClinVar PMID:25741868
- SCN4A (sodium voltage-gated channel alpha subunit 4): IAGP from ClinVar PMID:25741868
- TANGO2 (transport and golgi organization 2 homolog): IAGP from ClinVar PMID:32581362
- SPG7 (SPG7 matrix AAA peptidase subunit, paraplegin): IAGP from ClinVar PMID:25741868

Genes annotated directly: IAGP from ClinVar (5):
- ELOVL4 (ELOVL fatty acid elongase 4)
- GABRA4 (gamma-aminobutyric acid type A receptor subunit alpha4)
- KCNT1 (potassium sodium-activated channel subfamily T member 1)
- MBOAT7 (membrane bound acylglycerophosphatidylinositol O-acyltransferase MBOAT7)
- PMPCB (peptidase, mitochondrial processing subunit beta)

Further genes annotated to more specific terms (2):
LOC130063717, SLC1A3
